Organism: Homo sapiens
Source: Rat Genome Database disease ontology annotations
Evidence codes: IAGP association of genotype and phenotype

Genes annotated directly (2):
- SETBP1 (SET binding protein 1): IAGP from ClinVar; IAGP from OMIM; IAGP from ClinVar PMID:16199547; 7 more
- ZBTB7A (zinc finger and BTB domain containing 7A): IAGP from ClinVar PMID:25741868

Disease: autosomal dominant intellectual developmental disorder 29
An autosomal dominant intellectual developmental disorder that has material basis in an autosomal dominant mutation of the SETBP1 gene on chromosome 18q12.3.
Identifier: DOID:0070059
Synonyms: autosomal dominant mental retardation 29; autosomal dominant non-syndromic intellectual disability 29; intellectual disability, autosomal dominant 29; MRD29
Parent terms: is a autosomal dominant intellectual developmental disorder
